# MSaaap

Organism: Caenorhabditis elegans
Source: Alliance of Genome Resources curated wild-type expression

embryonic cell

Genes expressed here (6):
- egl-18 (Putative transcription factor egl-18): (Nematoda Life Stage, in situ reporter) PMID:11532911
- hlh-2 (Helix-loop-helix protein hlh-2): (Nematoda Life Stage, immunohistochemistry) PMID:9187144
- med-1 (GATA-type domain-containing protein): (Nematoda Life Stage, in situ reporter) PMID:11463373
- egl-43 (Zinc finger protein egl-43): (Nematoda Life Stage, in situ reporter) PMID:24039608
- pha-4 (Defective pharyngeal development protein 4): (Nematoda Life Stage, immunohistochemistry) PMID:9649499
- elt-6 (Transcription factor elt-6): (Nematoda Life Stage, in situ reporter) PMID:11532911

Identifier: WBbt:0006160
Parent terms: is a embryonic cell
